Organism: Danio rerio
Source: ZFIN single-gene phenotypes, by affected structure or process
Aspect: biological process

Genes whose perturbation gives this phenotype (1):
- exoc5 (exocyst complex component 5): (disrupted) exoc5<sa23168/sa23168> ZDB-PUB-170722-5

Phenotype: regulation of hippo signaling
Any process that modulates the frequency, rate or extent of hippo signaling.
Identifier: GO:0035330
Synonyms: regulation of hippo signaling pathway
Parent terms: is a regulation of intracellular signal transduction
Regulates: regulates hippo signaling
